# meiosis I

Organism: Candida parapsilosis CDC317
Source: Gene Ontology annotations
Aspect: biological process
Evidence codes: IEA electronic annotation

The first meiotic nuclear division in which homologous chromosomes are paired and segregated from each other, producing two haploid daughter nuclei.

Genes annotated directly (2):
- CPAR2_101090 (uncharacterized protein): acts upstream of or within, IEA
- MPS1 (serine/threonine/tyrosine protein kinase): acts upstream of or within, IEA

Further genes annotated to more specific terms (23):
- BUB1 (protein kinase)
- CDC28 (cyclin-dependent serine/threonine-protein kinase)
- CDC5 (polo kinase)
- CPAR2_102620 (uncharacterized protein)
- CPAR2_204410 (uncharacterized protein)
- CPAR2_406290 (serine/threonine protein kinase)
- DLH1 (recombinase)
- HRR25 (serine/threonine protein kinase)
- HTA2 (histone H2A)
- IPL1 (aurora kinase)
- MPH1 (3'-5' DNA helicase)
- MRE11 (MRX complex nuclease subunit)
- MSH3 (mismatch repair protein)
- PPH21 (phosphoprotein phosphatase 2A catalytic subunit)
- RAD1 (ssDNA endodeoxyribonuclease)
- RAD50 (MRX complex DNA-binding subunit)
- RAD51 (recombinase)
- RAD54 (DNA-dependent ATPase)
- SKP1 (SCF ubiquitin ligase subunit)
- SPO11 (Spo11p)
- TEL1 (DNA-binding protein kinase)
- TOP2 (DNA topoisomerase 2)
- TPD3 (protein phosphatase 2A structural subunit)

Identifier: GO:0007127
Synonyms: meiosis I nuclear division
Parent terms: is a meiosis I cell cycle process; is a meiotic nuclear division
Child terms with annotated genes: reciprocal meiotic recombination (16); homologous chromosome segregation (9)
